# deubiquitinase activator activity

Organism: Bos taurus
Source: Gene Ontology annotations
Aspect: molecular function
Evidence codes: IBA biological aspect of ancestor; IEA electronic annotation; ISS sequence or structural similarity

Binds to and increases the activity of a deubiquitinase.

Genes annotated directly (4):
- TIFAB (TIFA inhibitor): enables, IBA; IEA
- DMWD (DM1 locus, WD repeat containing): enables, IBA; IEA
- WDR48 (WD repeat domain 48): enables, IEA; ISS
- VCP (valosin containing protein): enables, IEA

Identifier: GO:0035800
Parent terms: is a peptidase activator activity
